Organism: Homo sapiens
Source: Gene Ontology annotations
Aspect: molecular function
Evidence codes: IBA biological aspect of ancestor; IDA direct assay; IEA electronic annotation; TAS traceable author statement

Genes annotated directly (1):
- GPD2: enables, IDA PMID:9070847; TAS; IEA; IBA

GO term: glycerol-3-phosphate dehydrogenase (quinone) activity
Catalysis of the reaction: sn-glycerol 3-phosphate + a quinone = glycerone phosphate + a quinol.
Identifier: GO:0004368
Parent terms: is a oxidoreductase activity, acting on the CH-OH group of donors, quinone or similar compound as acceptor
